intrinsic component of external side of plasma membrane
Homo sapiens, Harmonizome dataset COMPARTMENTS Curated Protein Localization Evidence Scores

The component of a plasma membrane consisting of gene products and protein complexes that penetrate the external side of the plasma membrane only, either directly or via some covalently attached hydrophobic anchor. (Gene Ontology, GO_0031233)

Set type: cellular component
Association: protein-cellular component associations by integrating evidence from manual literature curation
Measurement: association by literature curation

Genes (25):
- PARD3 (par-3 family cell polarity regulator)
- GGT2P (gamma-glutamyltransferase 2, pseudogene)
- GGT1 (gamma-glutamyltransferase 1)
- GGT6 (gamma-glutamyltransferase 6)
- GGT7 (gamma-glutamyltransferase 7)
- GGT5 (gamma-glutamyltransferase 5)
- GGTLC1 (gamma-glutamyltransferase light chain 1)
- GGTLC3 (gamma-glutamyltransferase light chain family member 3)
- PKHD1 (PKHD1 ciliary IPT domain containing fibrocystin/polyductin)
- GGTA1P
- GGTLC2 (gamma-glutamyltransferase light chain 2)
- FOLR1 (folate receptor alpha)
- EFNA5 (ephrin A5)
- HYAL2 (hyaluronidase 2)
- CD59 (CD59 molecule (CD59 blood group))
- FOLR2 (folate receptor beta)
- CEACAM5 (CEA cell adhesion molecule 5)
- CA4 (carbonic anhydrase 4)
- GPIHBP1 (glycosylphosphatidylinositol anchored high density lipoprotein binding protein 1)
- F10 (coagulation factor X)
- F3 (coagulation factor III, tissue factor)
- ADAM9 (ADAM metallopeptidase domain 9)
- THY1 (Thy-1 cell surface antigen)
- FLT3LG (fms related receptor tyrosine kinase 3 ligand)
- GP1BA (glycoprotein Ib platelet subunit alpha)
